# SOX2 (part 2 of 3)

Organism: Homo sapiens
Source: Harmonizome dataset ChEA Transcription Factor Targets
Set type: transcription factor
Association: target gene-transcription factor associations from low-throughput or high-throughput transcription factor functional studies
Measurement: association by data aggregation

SRY (sex determining region Y)-box 2. This intronless gene encodes a member of the SRY-related HMG-box (SOX) family of transcription factors involved in the regulation of embryonic development and in the determination of cell fate. The product of this gene is required for stem-cell maintenance in the central nervous system, and also regulates gene expression in the stomach. Mutations in this gene have been associated with optic nerve hypoplasia and with syndromic microphthalmia, a severe form of structural eye malformation. This gene lies within an intron of another gene called SOX2 overlapping transcript (SOX2OT). [provided by RefSeq, Jul 2008] (NCBI Entrez Gene Database, 6657)

Genes, continued:
FKBP1B, ZFHX3, PGAP6, ABLIM1, ASXL1, RAB7B, ERCC1, MBNL3, POLR1F, MRPL43, DKK1, PBX1, MFSD1, PGAP3, GOLGA8A, CHD9, GIPC1, CCN3, G6PD, ORC3, TMED10, MRM1, NDUFAF2, SPRY3, IL2,
IQSEC2, ELL2, CELF2, MYL6B, NAV3, GUSBP4, SZRD1, KISS1R, ATP10B, ZMYND11, TMEM14A, PLXNA2, IFITM3, UBE2C, GTF2I, SCOC, PSPH, CHRM2, EXTL1, PTGR2, ZNF692, FUZ, H2AC15, POLE, MKRN1,
S100A13, FLAD1, SDHB, FAM120A, PDXK, RBM41, GNPNAT1, OSBP2, RSPO2, KCNK1, POU2F3, ATOH8, KCNH5, XRCC4, GZMB, PMPCA, KCNMB4, KLHDC3, MAOB, ZMIZ1, STYXL2, NF1, AASDH, DPP9, HSBP1,
MARK1, SOX6, PAX7, PCDHA3, MRFAP1, GFRA3, CFAP100, NAT10, LHFPL1, GK, ZHX3, PPP1R16B, PIP5K1A, LARP1, GDF3, UBA3, ATF7IP2, TUT1, SLC23A2, OTUB1, MRPS12, ZNF235, RAB15, RUNX1, MSMB,
MYD88, H4C16, DKC1, C9orf153, ATP2A2, PLPP7, DNAI4, ING4, L1CAM, NDUFB3, CDC73, NCDN, TNFRSF1B, GRSF1, TOX2, PCOLCE2, SOSTDC1, GNG11, DRC8, ZNF572, GATB, NOTUM, DDX19A, CCDC174, TUBG1,
PINK1, NFKBIB, RIPK1, VOPP1, NEDD9, ZNF140, NTN1, DMKN, ZCCHC24, CALCOCO1, APOE, BEND6, ABCC6, LCE3D, RNF125, NDUFA3, ERICH3, LEO1, PDE4DIP, YJU2, CIP2A, MAPK8IP1, TRAPPC10, ESAM, NME7,
KIF15, ZNF300, NOAZFP, PCK2, NOCT, NSFL1C, RPL7A, ZNF552, CAMK1, USP14, NDUFB1, TMEFF2, BRI3, PTPRD, FAM110C, RPS6KA2, CEACAM4, ANGPT1, OR11H4, CCDC83, ATP1B1, USP22, LY6G6C, RDH16, GTF3C6,
CLDN19, BBOF1, VPREB3, PDS5A, SUSD2, KCNMB2, SLC35E3, GOLGA1, MPP4, PYGL, GPR142, COL22A1, BGN, AQR, MAP3K1, NOD2, MAGEC1, TPP2, WDR4, ACAD8, POTEB, H2AZ1, USP7, SCRG1, SPRED1,
SLC25A14, PCNX4, TRIM29, GCM2, FBXL3, PIGA, H4C12, RSBN1, RAB3D, FRY, LRIG3, CSPP1, TUBB, LHFPL7, TRPM2, TMEM200B, NKX6-1, PRPF38A, PTPRO, TMEM129, INPP5F, WRAP53, CKB, POSTN, H3C8,
PRKCE, SNX29, MAP3K20, IRAK1BP1, DGKB, NIPSNAP2, ZNF704, SLC43A1, RIF1, PASK, TNFRSF10B, ESF1, COPS4, IMMP2L, H2AC11, DNAJB4, FBXW7, SH2D3C, FBXO42, NUDT4, SULT1C2, TTF1, RCAN1, GSDMC, CAPRIN1,
PLAAT3, LETMD1, ESRP1, AARS1, ADCY2, PCBP4, SLC25A18, IRX5, CCND1, KCNQ2, MRPL45, ACTRT1, SAXO6, ARMC6, CNOT7, GSTP1, BTBD3, SNU13, C8orf74, CLPS, SARS2, CXCL6, GPR37, JPH3, KRABD4,
TMEM60, DSC1, MDK, FBXO2, DLG2, SDK2, FSTL4, PDK4, CCDC171, TMEM40, TTC33, IFT70A, SLC7A5P1, PRSS22, ZNF91, OTOF, STX3, RASA2, ZNF667, NCAPG2, LYSMD1, TNRC6C, NFATC3, UGT3A1, FKBP4,
DPYSL3, KCNE3, AIRE, DYNLT4, ATP1A3, ECI2, ZNF683, ELAVL1, IFNAR1, XPR1, ERMP1, SOX17, CENPW, WASHC4, SIPA1L3, SLC25A25, SLC52A2, SEPTIN2, FZD6, RNASE4, UBXN8, LEKR1, FGD4, KANK3, SLC25A27,
GSPT2, TFAP2E, GNL3L, ESPL1, TMEM165, HNF4G, PYGM, TAS2R1, PRPF8, CERK, CENPC, VRK2, MAP4K4, KLF3, CTNNA3, KCNS3, C9orf85, SETX, CD300LD, CEP89, LDHAL6B, FLJ45831, C9orf40, ASTN1, NPY2R,
SKAP2, CFP, TANGO2, NNMT, MNAT1, ADAMTS8, ALDH3B1, TRMT1L, HMGB3, ELK3, SLC37A3, DCAF4, PDCD7, CEP85L, GINM1, IRS4, GSDME, REG4, PHOX2A, ATP9A, C6orf89, ATP5PB, KYAT3, COX4I1, SPAG6,
STAT6, CDH8, PSMG3, APCDD1L, OLFM1, PREP, CPVL, SSH2, NRGN, LY86, CSNK1E, AKAP1, SAMD9, FAM204A, SRD5A2, NMB, RASGRP1, RAB34, GALT, RAD52, FBXO5, TMEM161A, H2AC8, RASL10B, ZBTB38,
PDCL, TM4SF20, TOP3B, MTM1, TENT5C, HBG1, BCAT2, ZMYND8, SLC35D3, TTC34, BMX, PRUNE2, RNF20, YWHAQ, IGDCC3, ELAPOR1, KLRC4, RPUSD3, BDH2, CYB5A, RBM18, DDX56, NAP1L5, SLC29A2, SBF2,
SMAD3, EDN3, F5, DEGS2, TBC1D8, MYT1, RADIL, TMEM267, TC2N, LZTS2, ANKRD34A, BCL9, GABPB1-IT1, NRBP1, GRM8, FBLIM1, GALNT10, CCP110, TANC2, EAF2, ADAM17, TOMM34, CELF1, ZC3H12B, CDH12,
FOXN3, RIPPLY1, MAN2A1, ATAD5, E2F8, HAS3, ZBTB44, B3GNT1, ZNF335, TP53I11, STAT3, TRIM71, MAPT, CRLS1, KBTBD2, CDK5RAP2, STAG1, PTPN18, H3C11, RCOR1, FUBP1, PRR14, HNF1B, CIBAR1, NOG,
PTN, FUT9, ACOXL, GALNT6, TNRC6A, MAN1A2, BCR, SLC30A10, IDH3A, GPAA1, POLR3E, WHAMM, PKHD1, CCN1, MAFA, FOXG1, RYBP, UBE3D, TMEM38B, ZNF354A, TTLL5, CCR6, BCL6, IDO2, ALB,
GSTM3, GLOD4, POLA1, TOMM40, PDS5B, DBN1, MDM2, GATA3, BTNL9, GPN1, WNK1, HROB, ARSJ, CARM1, TRPM7, MAP9, NFU1, CCDC33, SLC1A7, TRAK2, GPATCH2L, ARMCX6, B4GALNT3, VWA1, SLC46A3,
PPWD1, SCNM1, AKAP6, PARP14, CXCL12, FASLG, TSR1, MMP16, EIF4EBP1, RAF1, LOC102723903, POU3F1, ZNF689, OR7E24, GRID2, RTN4RL2, ATG4B, ZNF76, EPAS1, PPP2R1B, NT5DC1, MATN2, GLUL, DNAJB6, PRG1,
ZNF665, KATNAL2, LRRTM3, RPRM, MGC39545, GRID1, CHD1, MKRN2, UBALD2, TXNL4B, NCOA5, FPGS, DDX31, CSTPP1, G6PC2, GTPBP6, DANCR, HSPB6, DACH1, OR5K1, H4C3, TEAD4, YES1, ANKRD10, NRIP3,
CBLC, CDKAL1, PPDPFL, FAM117A, NCAPD2, SF3B1, RPS26, AGMAT, SLC4A1, PSAT1, LSR, DNAJC16, THRAP3, ZNF655, EGF, ADAM19, LXN, SOX8, ATP8A2, SLC2A4RG, LRAT, H2BC15, LINC02912, FRMD4A, UBAP2,
SFTA2, LIAS, NRIP1, PFN1, ZSCAN2, BAG6, AMY1B, FUNDC1, TMEM106B, DTWD2, KCNU1, CSTF3, CMIP, PPP1R17, IPO8, KRT77, DCUN1D4, RPAIN, CHODL, MIR7-3HG, SLC7A11, CGNL1, PSMD8, TLCD5, ASRGL1,
CAPN13, HSPA1B, BCORL1, ZNF341, PER2, LIN7A, AGTR1, CSN3, CELF5, CYB5D1, WNT7A, EFNA4, INVS, S100A2, CRACR2B, MAD2L1, OTUD7B, CALB2, HAND2, ATF4, KY, BANF2, KPNA2, SLC35B4, USP18,
EDC4, SIKE1, ZBTB21, DSC2, TRPM4, DPPA2, ZIC2, ATP1A2, CHST5, TMSB10, GASK1B, ANTXR1, NPDC1, BHLHA15, CPLX1, SBSPON, SLC38A2, KIAA1549, GFRA1, CD109, TMED9, FNTA, UGGT1, NSUN4, SDCCAG8,
SSH1, EPHA4, BAHD1, IMPDH2, SNTA1, ZNF260, C14orf119, SLC27A5, H1-3, TMEM217, CDC26, BCL11A, APOBEC3C, SGCZ, TP53BP2, SPRR1A, CYB5B, SCAI, LHCGR, THYN1, THBS1, DKK3, HESX1, CCDC60, PTGS2,
FAM162A, PALM3, PACS2, TAL2, SLC16A13, CCL25, RNF2, PHLDB2, COBL, QKI, ZSCAN9, RALBP1, ARSL, LEP, CAP1, POTEA, HOXA13, SPRR1B, TGOLN2, AP2A1, C16orf54, LOC101929327, TGFB2, CNKSR2, RBPJ,
DNM1, LAPTM4B, MAVS, SEMA4A, NMBR, LARP6, ZFP82, ADAM2, ACKR3, NIPAL3, PRRT3, CORO2B, KRT86, STRADB, NOL4L, PTHLH, GLUD2, ENPP7, SUCO, COMMD3, HS3ST1, SLC2A13, RASGRF2, ABHD4, GAD1,
NEFL, HPS3, CRIP1, BPTF, NCAM1, COPRS, NOLC1, WNT3, TLR4, ACOT9, ACAA1, ZIC5, RNF32, SCD, RAB28, RBBP7, IFI30, PLA2G6, SHANK2, LEPR, ADIG, ABHD14A, ASS1, PPP4R1L, TLE6,
DSG4, SNCB, AEBP2, TTC27, SPRING1, KCNH2, LRRTM1, MTIF3, CACNG4, KCNB2, ERCC2, NCBP1, PPFIBP2, LIMK2, SLC35F2, H3C2, CREBBP, TSKU, RBM39, FRMPD1, PRDM2, KLHL3, TRAT1, DOK2, PTCH1,
ATG10, DNAJA1, BLM, KMT5C, PIKFYVE, ERLIN1, ABL2, FANCD2, SIN3B, SWT1, CHAT, SULT1A1, CKM, AP5S1, ASH2L, TMPRSS6, UBE2R2, CIT, AMPH, DHRS2, F13A1, BANP, UBXN2A, SHROOM2, FSIP1,
BOD1L1, GPBP1L1, VAPA, SERPINA3, DAPP1, CHRNB3, ASB1, MLKL, FLJ44896, NUP93, CMTM7, ETV1, ECEL1, CHL1, DNAAF3, AJUBA, COPS8, SSTR1, LRPPRC, SUGT1, XKR5, KBTBD11, VLDLR, H3C10, UPK3B,
NOTCH4, CAPN12, RBM24, MBP, PRDX6, VPS26C, APOBEC1, LCTL, ZNF770, SLC22A7, HNRNPA2B1, BRD7, STXBP6, ANKRD6, TFAP2D, CPXM2, OTOP1, H3C1, USP28, TNRC6B, CALCR, ZNF420, TMX4, SULF2, RASSF5,
PSMD1, ORC1, CRY1, COL1A2, KAZN, PAPSS1, ANKRD28, ANKRD52, KDM3B, CA6, EVI5, FOXF2, RPP40, PRDM5, EYA1, MEGF10, ETV5, MGAT3, CARD19, NOSIP, FBF1, FGD5, MOGS, CCDC69, NMNAT3,
SYT7, MIB1, PPP1R3D, ANP32B, LY96, AGPAT3, RHBDL2, ITGB5, OAT, SAT1, LOC401357, CASS4, GCM1, ZMYND10, YPEL1, DAD1, NRG2, PRIMA1, MYLK, C3orf70, PI4KA, PPP1R14D, GEMIN6, JARID2, TMPRSS12,
ITGA3, NCR2, CDX4, NDFIP2, RNF157, CAMK1D, SMG7, TSC22D1, SLC25A40, DLX1, CFAP300, GSPT1, ACYP1, DLK2, LRATD2, NR3C2, GNG13, APLNR, MATCAP1, BORA, SERINC3, MLX, LRP12, FBXO6, PTPRT,
HSD3B2, ATXN7, FLJ44385, CPE, HIF1AN, PPARD, PDE1B, SLMAP, TGFBR3, OLIG2, CORO7, HLA-DRA, PLCXD2, OVOL2, SHANK2-AS3, NCK2, SH3BP4, RNASEH2A, RCC2, ABL1, CKAP2L, SMTN, ANXA4, KSR2, GOT2,
NEUROG1, PRRG2, SSBP4, GTPBP2, STON2, PLA2G4A, BNIP3L, SOX9, DLX4, TAS2R7, OBI1, BHLHE41, CELF4, OGG1, MRPL47, CKAP2, IGFBP7, DIDO1, HSPA9, SH3KBP1, RGS10, ARL6IP6, GLTP, GLI3, SERTAD2,
CINP, WNT8A, APOL3, GPRC5B, TBC1D31, CDK14, DPAGT1, OAS2, NT5C2, EPCIP-AS1, CASP10, TCF3, HOXD13, H2BC17, LBX1, GET3, TRIM47, SMAD1, BMERB1, PCBP3, GSN, RAB11B, YDJC, TTYH3, STK39,
CMTM2, SERP2, GAREM1, ZNF3, FSTL5, ARNT, TRIM58, NUFIP2, AGA, DARS2, UIMC1, PLEKHG6, CDON, TPM2, PFKP, OSBPL1A, TDP2, NCKAP5, H2AC17, GDPD1, SALL3, SNX10, PNRC2, NF2, MTNAP1,
CACNB4, MAGEE1, RASIP1, SPATA6L, CAPN1, ENPP2, SH3YL1, EHMT2, VSIG1, KHDRBS2, POU2F1, DCSTAMP, OFCC1, MAP2K6, PIK3CA, IDH2, PSENEN, COL19A1, MOSPD1, TRAF3IP2, IL12A, ARFGEF2, SNX7, KCTD12, RBKS,
GNS, SETBP1, PIP4P2, CSNK1G3, ZNF592, RAE1, DSP, CEBPE, MED4, PVT1, MTMR10, MAP10, SUB1, ATOH1, FSTL3, NOTCH1, ARL5B, ERBB3, OVCA2, ATL1, NUP62, DSEL, KSR1, DYNC1LI2, PDGFD,
TIA1, DAAM1, ANKLE2, HSP90AA1, CNTNAP5, TCL1A, SLC4A8, COPS6, WDR45, PRSS46P, FNDC3B, SIRPB1, H2BC12L, FJX1, UBQLN4, TPCN2, CLIC1, TAAR6, PODXL, BCL2L1, B4GALT6, NUDT21, LY75, TSEN15, GNA13,
NRXN3, PFKFB4, HDAC1, DRC7, PARP16, CHRM3, BCL6B, PRTG, NAA30, PLCG2, CYP24A1, POLR2J, H4C7, BCOR, RALY, TCF15, FKBP7, IFTAP, ICAM2, NRAP, MRPS33, MCTP1, MECOM, IL1RAPL2, VRTN,
PNO1, RDX, SLC44A3, RUNDC3B, PPARG, FZD10, EMP2, ARHGDIB, YTHDC2, SPARC, CEP41, NECAB2, DNAJC8, FOXP2, DHX15, GSE1, PARP6, HSPA2, NUDT12, PLXNB2, RAB40B, EPHB6, SLC2A9, CANX, GPR149,
HSF1, PARP12, ALDH7A1, ACIN1, C1QTNF8, TM4SF4, DDI2, GOLPH3, ACTR1A, CTSZ, PSMB3, ATAD2, CHRNE, OR1E1, SLC7A1, CDK9, TP53, RAX, EVC, ADRB1, STIM2, ATG101, H2AC16, N4BP3, CNTLN,
FAM180A, WDR72, FGF5, DESI2, DCAF11, MMP11, PRKX, EXOC4, WDR26, ANO2, SBK1, ARHGAP24, CENPB, GPR141, PHF20, PCDHB1, CDH15, IARS1, TMEM183A, LRPAP1, TFE3, SH3PXD2B, PLXNB3, BRD1, IGF2BP2,
CFH, ZFYVE16, THOC1, SNCAIP, ANLN, FHL2, KIF5A, CALHM5, UNC5A, COL4A5, SLC10A7, FYN, CCDC50, TFAM, DIP2C, HSD17B3, PITPNB, ENGASE, SRPRA, CFAP299, COL27A1, SLF1, SIL1, DRD1, CSNK2A2,
ZSWIM1, IRF7, FLJ32955, GALNT14, CAPZB, ZDHHC17, BABAM2, TMED1, CA13, SPTBN2, TM7SF3, BAG4, ZNF468, OPN3, ANAPC4, NOVA1, PRR16, ZNF526, XAB2, TMEM232, TBX3, EIF4G3, HDAC2, ABCB8, SCN7A,
ADRB2, PTBP2, NOXA1, SNAP25, PEG10, SHMT2, FEZ1, BDH1, SP2, FMN2, TIMM22, KTI12, COLGALT2, SENP8, RASSF6, CXCL8, VPS13D, SERPINF1, TFCP2L1, RAD51C, NR2C2AP, DYNLL1, TLNRD1, AGO4, UTP4,
PRPF18, GRHL3, HERPUD1, MT1G, RAB38, MTMR9, NR2F1, CD2BP2, RTN4R, SAMM50, TAGLN3, SUN1, ASAH2, LRG1, REG3G, DCBLD2, MOGAT2, LOC149950, ADCY7, TMED4, MTMR4, OSBPL10, OLFML2B, ARL13B, EPB41L2,
TIMM9, FBXO11, BCL2L11, FASN, LIMS1, CAB39, CUL1, ST3GAL5, TBL1X, PIF1, MDC1, PPT1, SETD5, GOPC, TFF1, SLC30A2, CFAP91, CCBE1, ZNF146, SPINT1, PMVK, TDH, SPECC1L, LLGL1, TOM1,
VRK3, PHF6, TJP3, IFFO2, OIP5, RHOA, SPANXC, MAGEC2, KDM4C, PHLDB1, SEMA3F, UNC5C, MYRFL, PIM3, GOSR2, UNQ9370, TSNARE1, KITLG, CASP7, TMEM59L, KANSL1, GAS7, FBXL7, HEY2, TNFAIP8,
NCOR1, IQSEC1, SHLD2, TTC21B, LIN9, TRIM23, STARD7, GALNT2, SCG3, CCDC125, KRTCAP3, TRIM11, SOAT1, NKAIN1, MAGI1, ZNF408, PECAM1, CEP55, TSPAN32, NCAM2, URI1, KRT13, SEMA3E, SMPD3, PRPS2,
DNAJC7, PLEKHA7, TFAP4, PSIP1, C1orf115, EFCAB3, AXIN1, HMGN1, PLS3, ABCC4, PFKFB1, TPX2, TOX4, CPNE4, GAB2, ASIC4, PRSS12, PRDM1, RAD51B, BORCS5, KMT2C, CAVIN3, CUEDC1, NECTIN2, ADAMTS9,
PCDHGA1, ALG6, BRIP1, GALNT9, KDM5B, FHL1, KBTBD7, MED12, GFI1, PLPP3, ENTPD1, RIMKLB, MAP7D1, NDUFC1, TSEN34, MIB2, FBXO36, FRG1, TGFBRAP1, AKAP19, SEMA4D, PCDH18, ANXA9, PPP1R2, EPB41,
RALGPS1, AHNAK, NHLH1, NPC1L1, TMF1, SP3, PARD6B, H2BC8, PLPP1, OR4D9, MDN1, DOCK2, CYP26B1, TAF15, PAFAH2, MOBP, ZCWPW2, CSMD2, CD38, ARL6IP5, KLF14, MAN2A2, C1orf116, HOMER3, TMEM245,
IKBIP, IFI6, TREM2, IFRD2, ACTC1, ITPRIP, MBIP, NAA15, NSD2, BMPR1A, SPTY2D1, SEPTIN10, THBS3, SLC26A11, SLC12A7, RUFY3, SOX7, UBE2O, GALNT13, ZNF273, TFRC, HOXC13, ACO2, COX7A1, DDAH1,
RAP1B, USP48, ZSCAN20, MRPS35, PHC3, EML4, OAS1, ZC3H12A, MRPL15, TXNDC17, LBR, TMEM179, SHC1, ARHGEF17, LRRC71, PCYT2, OTUD7A, LITAF, DHH, TIGAR, PACSIN3, TEC, OTOS, HACE1, NCSTN,
MNT, SLC30A1, GTSE1, BACE1, UBL3, RHD, SLC45A1, MGAM, SEC16B, MFAP3, LOC388882, CDC50B, RASEF, CDK19, PALS2, TCF4, LRRIQ3, QTMAN, MOSPD2, SORBS1, H2AC25, SLC52A3, EVA1C, SCUBE3, SDAD1,
DAB1, GREM2, RBM22, ARPP21, CCRL2, NR2E1, RAVER2, MYO15A, PLEK, LPP, ELP4, MED16, RPL12, KIFC3, PPIL4, SLC25A4, GOLGA4, RORB, EXOSC9, SPATA18, SF3B5, CPNE2, NEUROD4, GLCE, C1QBP,
NFE2L2, EFHD2, ZIC4, PSEN2, SYT14, IL6ST, KLB, GSX1, FAF2, ART3, HMCES, ANKRD50, TCF20, FAR2, SKOR1, SMOC2, GPR179, MVP, COL11A2, AHCTF1, HMGA2, ALX4, GFOD1, MRPL22, SOCS6,
MTRR, WDR36, FLJ41170, LANCL2, TMEM123, HMGCR, ATP5MF, SLC35B3, PIAS3, CAPNS1, RHCG, GRTP1, PHKG2, PARVB, S1PR3, ZBTB8A, ATP5F1C, SELENOT, SACK1H, ZIK1, YWHAG, C16orf46, PCGF5, CDK18, ANKRD37,
BIVM, NPTX2, RPS6KA3, TRA2B, CTTNBP2NL, RSPH1, PVR, ZBED5, IQCE, GCN1, CREB3L1, CNTN4, RANBP17, LINC02145, PTPN3, EIF1AD, INTS2, TMEM231, MGAT2, ACVR1, YPEL5, NKX2-4, MIPEP, MRPL51, TULP3,
GFM2, UHMK1, DHX38, DCAF5, RENBP, SAMD12, EML1, AIG1, MELTF, TRPV2, SLC20A1, INSL3, FMNL3, OPRD1, WDR55, WDR1, ENO1, ECHDC2, PDE8A, NKD2, CLDN11, ADAMTS16, TNFRSF21, MKNK1, CYP11A1,
GCNT2, FBXO33, HSF2, SNCG, STARD10, AGFG2, FGF2, SMIM11, NUP35, DDIT3, ERF, PLAAT4, NELFA, SEC22A, CPZ, PPP1R11, MROH8, HS3ST3B1, SLC7A7, BOD1, SYNPO2, DENND10, RPS11, AGER, ZSCAN5B,
RPLP1, TUBA3C, CDC42BPA, EML6, TTLL1, RND2, HLTF, KLHL26, DPH7, MSRB3, NFRKB, SP140, SP5, FLNC, GUCD1, ZNF239, MAPK4, PIK3R1, NDUFA8, MARS1, HEXIM1, KCNJ3, CITED1, MIGA1, OARD1,
DIXDC1, TAPT1, METAP1D, KCTD7, MMP21, TIMP1, ATOSB, ZNF703, FANCL, EI24, FOXB1, ZNHIT3, CAV1, FHOD3, MOGAT1, LONP2, ADAM15, DMAC2L, RARG, RBBP5, ICMT, MSI1, SLC25A53, SCN4A, METTL6,
NDUFB9, NGFR, MYLK2, ERLIN2, KIZ, CEPT1, OR2H2, DHX34, LMAN1, CKS1B, UFD1, SSPN, EHD2, VCAN, SF3B4, NOS1AP, VGLL3, CYB5R3, BCKDHA, CDKL4, CSDC2, VDR, H2BC7, TTPAL, RAB31,
DIPK2B, NAPA, PDE12, FAXC, SLC45A4, ZWINT, STC2, PDIA4, PHF13, BTF3L4, AFF2, UBE2E2, ASIC5, ST3GAL6, NTN3, HEATR3, SESN2, ZP2, EBF2, KPNA3, CENPN, ATF7IP, TCF7L1, PDIK1L, TCFL5,
ABCC1, TMEM176B, HPX, SLC20A2, RSL1D1, LHFPL6, SIAE, B4GALT4, APCDD1, EPN2, CRMP1, POLB, MTMR1, MAP4K3, ZNF551, H6PD, JAM2, ANKS1B, WEE1, CHAC1, NHERF1, PLSCR3, EEF2KMT, NXPH4, PDLIM4,
SPHK2, ZNF23, BEX5, NSD3, TBX20, CD59, MAS1, GLCCI1, KATNBL1, ZFP36L2, ASXL2, H2AC18, ERBB2, MYBPH, MANBAL, ZFYVE26, PLXNB1, ANKFN1, TIMM8B, ST6GALNAC6, RGS6, SPSB4, FGF10, AXL, FNDC3A,
SKIC2, BCAR3, GGTLC1, MYEF2, MMACHC, MED1, ADPRM, APOL1, FUT2, DCTD, TBC1D25, PCDHAC2, H4C8, RTP4, RNF113A, INKA1, MT1X, MRPS18B, TOM1L2, TCP11, KIF18A, HMGN2P46, BRD8, GATA5, GHRH,
ACAP1, SLC16A7, MS4A10, UXS1, DDX6, CARMIL3, P4HB, SYNDIG1, RAB27B, PRR5L, JAM3, TM4SF1, TRBV21-1, TTYH2, CSRP2, PLD3, COQ10A, ZNF224, KCNC2, GRIN3A, AAK1, SLC30A9, DOK5, AJAP1, COPS2,
CDH18, IRF2BP2, ISOC1, C7orf25, LHX8, PRIMPOL, TMTC1, TARBP2, TMEM125, SPRY1, OPA1, HP1BP3, GRM7, CTNNAL1, LOC151760, ZNF274, CHM, CACNA1C, LOC389906, P3H1, TPRA1, ALPK3, CEMIP, HHEX, PYROXD2,
SKP2, ASPNAT, ADAMTSL3, B3GALNT2, BPHL, FABP1, PTPRB, GALNT4, PSD3, SACK1B, C1orf87, EMP3, ARC, CIRSR, CABIN1, PIK3R3, LAMTOR3, EIPR1, HTR3B, RPRD2, PTPN13, ARL4D, WDR70, TMOD3, RAMP3,
NDST3, PCM1, STEEP1, FBXO40, H2BC3, GRB2, MAPK12, DCN, MYO1E, ARHGEF12, ORC6, PTCD2, CYLC2, FAM86C1P, PTPRN2, OR1J2, CD27, PSAP, FAM53B, OR9K2, DOCK7, PROKR1, PXDC1, PLCB4, BCAP31,
COX5A, H2AC14, ASF1A, STAT4, ETV4, GJA1, PCDH17, SIX4, OLFM2, PLCL1, GULP1, FAM24B, ARL2, PLEKHG4, TAL1, ARL5A, VMO1, GLIPR1L1, IQCH, EIF4E2, KCNK2, IRAK1, TRIOBP, PDYN, RTTN,
TSPAN31, KCNJ9, SNRNP25, TRAPPC9, SIX3, CTSV, MAPK10, ACTR1B, TMED8, PCGF3, RIIAD1, BANF1, EPOP, INO80, LONRF3, UTF1, VGF, HOXA2, CLTA, PPEF2, KLHL41, RBM19, ZFPM2, AGRN, RPL31,
CELSR2, AP3B1, FZD8, TOP3A, ADGRV1, LBP, TSGA10, ATP12A, TMEM187, R3HCC1, NFIB, IDE, FKTN, LAMTOR2, HTT, RNF24, LSM6, FAM174A, SP9, C6orf141, TAOK3, SPIRE1, F2R, FRAT1, CTSF,
USP33, LIPG, DPP6, HOXA1, SLC4A2, KCNK5, WDFY3, SNX5, ZNF608, DNAJB14, HYAL1, STMN3, RTL6, CMTM6, CBX5, CACHD1, SLC12A9, SIPA1L2, UPF3B, NAGPA, SLC6A2, IPO9, SDF2, NBEA, POLE3,
ZIC3, HACD1, EPC1, RBM23, CCDC57, TNKS2, POLR3G, PLEKHA1, SHE, GGT5, PARP9, FAM221A, NSL1, HTRA1, KANK4, ATP6AP2, STAMBPL1, TIMD4, RHEBL1, PI16, VPS28, VPS36, XCL1, RAPSN, ZDHHC14,
VTA1, RBMX2, UGT1A6, OGFOD1, SNHG5, SERTAD3, NFYA, RARA, GAS6, INO80B, MTHFS, CENPF, MSH2, PCDHGC5, PLCXD1, OSBPL5, ZNF496, ZDHHC22, NTNG1, TBX6, TMEM92, PRDM10, NKX2-1, SLC9A2, BUB3,
ZNF180, PRG2, CA12, TRPC4AP, ELOVL5, GDA, SCYL1, POGLUT3, IGFL1, CLOCK, DYRK2, ARHGAP26, CHURC1, PPP2R5A, PON3, ABCC3, COL4A6, DHX32, ZMYND19, STMN1, CDH6, ONECUT1, H1-6, ZYG11B, RIN3,
TSPAN15, PELI1, LEF1, FAM234B, LHX5, ADGRE2, SAV1, ATOX1, BOLA3, IRAK3, PRAC1, SLC30A7, QPCT, CUL4B, TESC, GJB2, GOLPH3L, RNF170, MAPK1, ASB8, ALDH16A1, CNNM2, KAT7, SS18, EIF3B,
ADAMTSL4, DST, PDZD4, LAMA3, MICAL2, NPC2, SIX1, ADIRF, MRPL13, OSR2, DBNDD2, RECQL, PDX1, TIE1, TAMM41, DYNC1LI1, SNAI3, TUBGCP4, BCL7C, PRF1, DUSP5, CASP6, SLC4A11, IFNA14, SV2C,
NTNG2, CNST, EPS15, PEG3, ASCL2, ATP6V1G3, RPL23A, RC3H1, RPL34, APBA2, ZEB1, RASSF1, SNHG32, MYO1C, RPS6KC1, IER2, PLEKHA2, TRIM69, APEX2, PCDHGB7, DLG1, KCNJ14, TSNAXIP1, DDX28, GPR161,
TAAR8, CUL5, CCL14, TBC1D5, PCDHGA10, HDAC9, DNAJC2, NQO2, PPP1CC, MGAT5B, HIP1R, ARAF, DMBX1, IER5, NUP160, DNMT3B, ILDR1, MYO1G, FEM1A, SYNJ2, BTN2A2, GCSAML, PPP1R13B, MARCKS, CLEC12A,
GSK3B, CSTF1, PLAC8, RFX2, ATXN7L1, CFAP119, BCL7B, LRP2, ENPP3, CTDSPL, CLMN, DEPDC7, UFSP2, RIDA, FOXA1, CDC50A, BPNT2, DHRS7B, IGSF21, SAA3P, KCTD6, RCN1, BAIAP2L2, SUMO2, GAPDH,
DCTN6, PTMA, REEP5, PIGZ, CALY, FOXJ3, PAX2, CACNA2D3, PROM2, CTPS2, CDX1, SLC38A1, AGO3, ZNF566, OR5V1, ZW10, SDHD, TRAF7, LZIC, FBLN2, TMEM45A, ID3, TNS4, UST, KCNF1,
TANK, SEC23A, VWA3A, CDH24, PANX1, ADAR, ZBTB7C, PLIN2, PRMT3, NELL1, RHOB, PPP1R14A, ZNF14, MPPED1, ARHGAP18, KDM6B, H2AJ, BTBD17, ARHGAP20, PRKD2, MATN3, SPINK5, PBX3, EPX, ADGRA2,
SLC29A3, MYBL2, PRKCA, CFTR, PNP, TBX5, VSTM2A, NR5A2, RTCB, TMEM51, H2AC20, H2BC27P, DUS1L, NID2, TAF5L, DNM3, ARG2, NHLRC3, ARHGAP4, NKD1, PLA2G12B, FER, THBD, AFAP1, ZNF354C,
SLC6A1, PHTF2, LDLRAD3, KLHL25, FAM120B, SURF1, ZSWIM3, SCRN2, NANOG, SIX2, NETO1, NPPB, SLC11A2, CLCN3, GLRX3, TNS1, GSG1L, PHF14, IKZF1, TTC23, PDZK1, TTL, ADK, WNT11, SDC1,
KANK1, EGFL7, BLTP3A, COX8BP, HELB, KMT2B, TNFRSF18, ZNF662, CCKAR, DPYS, JUP, EGR3, SUPT6H, MEIS2, LRRC57, LRIG1, RAC1, PPP1R15A, EEF2K, ANK2, CRIM1, FIBP, CARNMT1, MUC13, SLC7A4,
SCN2A, SIX5, PCDH8, DLG5, CBX4, OSGEP, GLT1D1, ACP5, PRICKLE3, CST9L, FAM234A, TACR3, ALDH3A2, APBA1, RNF25, DRP2, LMLN, GBA2, SPINT2, CCDC126, DHX57, RYR3, NANOS1, LMTK2, CDH11,
DCAF12L2, H2BC6, SLC43A3, SQSTM1, SLC34A1, PAN3, STK17B, G3BP1, ZNF428, PSMC2, PER3, SMUG1, TCF25, PITX2, AQP2, ATXN1, UBE3A, CST7, NXPH2, RORA, LINC00469, CDK17, IRF8, CACYBP, ACTN1,
CDYL2, NCMAP, KLK3, PLOD1, CRYBB2, CNOT12, TMEM218, MNS1, FOXL2, MAPRE2, PHAX, CHRNA1, TIGD2, DNAAF9, FLI1, PIGN, DNAH14, COX7B, TSTD2, BIRC6, PAQR5, CYP3A5, H1-8, DAGLB, MCM8,
PDHB, UBR1, SLC39A14, CEP68, TMEM108, WDR11, DENND3, MANEA, CCT3, SLC1A3, AP1S3, TRIM62, LRRK1, CEBPG, GPR39, MALL, CD28, KLHL31, RBPMS, SP4, CD160, ACOT8, NPAS3, MAGEB3, LHX2,
TMEM253, TAF4, POC1A, KAT8, SPEF1, ALDH1A3, CHTF8, PHGDH, CCNT2, ZNF804B, HMGN2, CALCOCO2, PMFBP1, SNAP47, PCNT, KIF2C, CLIP1, AP4M1, SACK1A, USP1, SCN10A, NOL6, EML5, OBSCN, SORT1,
RPS29, PPP1R9A, ADGRD1, FNBP4, OAS3, TCAIM, AP3D1, DCLK2, ZNF331, TCF7, CALR, SPRR3, GLS2, ZNF546, NEUROD6, TMEM135, CTAGE1, TPTE2, SVIL, MMP24, PCDHA12, FBXW2, MMEL1, TRIB1, RALGPS2,
CDC42SE2, LPCAT2, C9orf152, GABBR2, BACC1, CNOT3, BBS5, EIF2S1, SLC25A47, SYF2, RFWD3, NGDN, IRF2BPL, TRIP6, TPD52L2, THBS2, FOXD4L4, INTS10, NOB1, KCNJ2, GBP2, NIT1, MVB12B, HOXA5, AKT3,
FAM120C, TCAP, MAP3K9, PROZ, SLC12A2, MVD, PLXNA4, ACSL5, NAGA, H3C14, PRR5, PHF3, CYB561A3, PLOD2, FBXW9, GPX4, LCLAT1, NUBPL, SNX25, IHO1, STK4, SLC12A4, OGT, BST2, MAGEA1,
PDK3, TGIF1, KRT6B, RAD21, N4BP2, SLITRK5, ZER1, IL17D, C4BPA, C2CD2L, ASB17, SKA2, SEC14L1, KRR1, SET, TCEAL5, GABARAPL2, BAIAP2, RAI1, MME, SOX21, THNSL2, CRCP, SLC25A44, NEMF,
PARP4, PARVG, TLE5, RIPOR3, PHACTR1, CALD1, SLTM, APOBEC3G, SLC25A36, ABHD13, SLC14A2, DNMT3A, TBX4, MAGEH1, LOC646862, MYNN, TMEM100, TSPAN6, BOLA2, ARAP3, MYH9, GSK3A, METAP2, LPO, ADGRG6,
CXCL5, AIRIM, NVL, AGPAT4, FLCN, IPO7, S100A3, PTPRZ1, MYO5B, STARD3NL, ZNF623, RAB4B, PPARA, AURKC, MTCH2, CHCHD3, ZNF286A, CRTAC1, KCNT2, TSHZ1, BNC2, SPINT4, H2BC14, EBI3, MACROH2A1,
RNF114, MYCN, DAXX, MAP2K7, PNPLA1, CABYR, H2BC12, PRR19, PLA2G15, ZBTB20, NFYB, LNPK, C19orf33, LCK, MYO1B, CRHR2, RRM2, POGLUT2, CUL4A, TMC5, APBB1IP, PCSK1N, MRPS27, KIF13A, NPM1,
NUF2, CBARP, KNTC1, PGLS, USP10, LMO2, BTG1, SLC9A1, NEDD4L, DET1, KRT17, JADE1, LINC01587, GYS2, MLLT10, CC2D1B, FIMP1, GABARAP, XRCC2, LY6E, SRMS, NCOA2, STARD5, SLC44A1, RPS17

Link: http://www.ncbi.nlm.nih.gov/gene/6657
